clathrin complex
Xenopus tropicalis, Gene Ontology annotations

A protein complex that consists of three clathrin heavy chains and three clathrin light chains, organized into a symmetrical three-legged structure called a triskelion. In clathrin-coated vesicles clathrin is the main component of the coat and forms a polymeric mechanical scaffold on the vesicle surface.

Identifier: GO:0071439
Synonyms: clathrin triskelion
Parent terms: is a membrane protein complex; part of clathrin coat
Aspect: cellular component
Evidence codes: IBA biological aspect of ancestor; IEA electronic annotation

Genes annotated directly (2):
- cltc (clathrin, heavy chain (Hc)): part of, IEA; IBA
- cltcl1 (clathrin heavy chain like 1): part of, IEA; IBA
